PMC5331692-13045 2017 431 MOESM2 ESM.docx-0-BCL6 BCL6
Homo sapiens, Enrichr library Rummagene transcription factors

Study: PMC5331692
Set type: gene sets mined from supplementary tables of open-access papers
Resource: https://rummagene.com/

Genes (10):
CREBBP, DIS3, EED, ETV6, IDH1, NRAS, PHF6, RAB27A, SH2D1A, U2AF1
